positive regulation of nucleotide-binding oligomerization domain containing 1 signaling pathway (GO:0070430)
Homo sapiens, miEAA, GO Annotations indirect mature

microRNAs (8):
hsa-miR-335-5p, hsa-miR-186-5p, hsa-miR-548c-3p, hsa-miR-124-3p, hsa-miR-302d-5p, hsa-miR-302b-5p, hsa-miR-4668-3p, hsa-miR-151a-5p
